Cone-shaped epiphysis
Homo sapiens, Enrichr library DisGeNET

Set type: genes associated with a disease
Resource: https://www.disgenet.org

Genes (36):
- IFT80 (intraflagellar transport 80)
- IFT172 (intraflagellar transport 172)
- PDE4D (phosphodiesterase 4D)
- OFD1 (OFD1 centriole and centriolar satellite protein)
- ATR (ATR checkpoint kinase)
- NSMCE2 (NSE2 SUMO ligase component of SMC5/6 complex)
- DYNC2H1 (dynein cytoplasmic 2 heavy chain 1)
- IFT140 (intraflagellar transport 140)
- CENPE (centromere protein E)
- PCNT (pericentrin)
- DYNC2I2 (dynein 2 intermediate chain 2)
- TRAIP (TRAF interacting protein)
- FBN1 (fibrillin 1)
- TTC21B (tetratricopeptide repeat domain 21B)
- IHH (Indian hedgehog signaling molecule)
- WDR19 (WD repeat domain 19)
- FGF9 (fibroblast growth factor 9)
- CEP152 (centrosomal protein 152)
- POC1A (POC1 centriolar protein A)
- PRKAR1A (protein kinase cAMP-dependent type I regulatory subunit alpha)
- COL2A1 (collagen type II alpha 1 chain)
- NOG (noggin)
- SMAD4 (SMAD family member 4)
- FGFR3 (fibroblast growth factor receptor 3)
- ATRIP (ATR interacting protein)
- CPAP (centrosome assembly and centriole elongation protein)
- TRPS1 (transcriptional repressor GATA binding 1)
- DYNC2LI1 (dynein cytoplasmic 2 light intermediate chain 1)
- GDF5 (growth differentiation factor 5)
- SHOX (SHOX homeobox)
- DYNC2I1 (dynein 2 intermediate chain 1)
- MAP3K7 (mitogen-activated protein kinase kinase kinase 7)
- BMPR1B (bone morphogenetic protein receptor type 1B)
- CEP120 (centrosomal protein 120)
- PLK4 (polo like kinase 4)
- RBBP8 (RB binding protein 8, endonuclease)
